GO term: sodium-dependent phosphate transport
Species: Canis lupus familiaris
Database: Gene Ontology annotations
Description: The directed movement of phosphate into, out of or within a cell, or between cells, by means of some agent such as a transporter or pore, by a mechanism dependent upon sodium ions.
Identifier: GO:0044341
Parent terms: is a phosphate ion transport
Aspect: biological process
Evidence codes: IBA biological aspect of ancestor; IEA electronic annotation

Genes annotated directly (5):
- SLC17A1 (solute carrier family 17 member 1): involved in, IBA; IEA
- SLC17A4 (solute carrier family 17 member 4): involved in, IBA; IEA
- SLC34A1 (solute carrier family 34 member 1): involved in, IEA; IBA
- SLC34A2 (solute carrier family 34 member 2): involved in, IEA; IBA
- SLC34A3 (solute carrier family 34 member 3): involved in, IEA; IBA
